Organism: Homo sapiens
Source: DisGeNET, all sources
Class: Disease or Syndrome

Score 0.3 or more (1):
AMELX

Score 0.1 to 0.3 (1):
AMELY

Score below 0.1, mostly text-mined (8):
- ACTB (actin beta)
- CTLA4 (cytotoxic T-lymphocyte associated protein 4)
- IFNG (interferon gamma)
- IGHG3 (immunoglobulin heavy constant gamma 3 (G3m marker))
- TBXT (T-box transcription factor T)
- YY1 (YY1 transcription factor)
- SLC17A5 (solute carrier family 17 member 5)
- TBX21 (T-box transcription factor 21)

Disease: AMELOGENESIS IMPERFECTA, HYPOPLASTIC/HYPOMATURATION, X-LINKED 1
UMLS: C1845052
